GO term: MutSbeta complex binding
Species: Bos taurus
Database: Gene Ontology annotations
Description: Binding to a MutSbeta mismatch repair complex.
Identifier: GO:0032408
Parent terms: is a mismatch repair complex binding
Aspect: molecular function
Evidence codes: IEA electronic annotation

Genes annotated directly (1):
- MCM8 (minichromosome maintenance 8 homologous recombination repair factor): enables, IEA
